GO term: mitochondrial respirasome assembly
Species: Saccharomyces cerevisiae S288C
Database: Gene Ontology annotations
Description: The aggregation, arrangement and bonding together of respiratory enzyme complexes I, III and IV of the mitochondrial inner membrane to form a large supercomplex.
Identifier: GO:0097250
Synonyms: mitochondrial respiratory chain supercomplex assembly; mitochondrial respiratory supercomplex assembly
Parent terms: is a mitochondrion organization; is a mitochondrial respiratory chain complex assembly
Aspect: biological process
Evidence codes: IBA biological aspect of ancestor; IMP mutant phenotype

Genes annotated directly (4):
- COI1 (Coi1p): involved in, IMP PMID:28794267
- COX13 (cytochrome c oxidase subunit VIa): involved in, IMP PMID:22342701
- RCF1 (respiratory supercomplex assembly factor RCF1): involved in, IMP PMID:22342701; IMP PMID:22405070; IBA
- TAZ1 (lysophosphatidylcholine acyltransferase): involved in, IMP PMID:16135531
